# regulation of cell shape (GO:0008360)

Organism: Danio rerio
Source: FishEnrichr library GO Biological Process GeneRIF Predicted zscore
Set type: genes predicted for the term from their co-expression with genes already linked to it

Genes (98):
- adgra2 (adhesion G protein-coupled receptor A2)
- ahr2 (aryl hydrocarbon receptor 2)
- akt2 (AKT serine/threonine kinase 2)
- amotl2a (angiomotin like 2a)
- apoa4b.1 (apolipoprotein A4 b, tandem duplicate 1)
- boc (BOC cell adhesion associated, oncogene regulated)
- cav1 (caveolin 1)
- cavin1b (caveolae associated protein 1b)
- cd2ap (CD2 associated protein)
- cd36 (CD36 molecule (CD36 blood group))
- cdh5 (cadherin 5)
- cdon (cell adhesion associated, oncogene regulated)
- cemip2 (cell migration inducing hyaluronidase 2)
- col12a1a (collagen, type XII, alpha 1a)
- col12a1b (collagen, type XII, alpha 1b)
- col18a1a (collagen type XVIII alpha 1 chain a)
- col1a1b (collagen, type I, alpha 1b)
- col2a1b (collagen, type II, alpha 1b)
- col4a5 (collagen type IV alpha 5 chain)
- col4a6 (collagen, type IV, alpha 6)
- creb3l2 (cAMP responsive element binding protein 3 like 2)
- cyp3a65 (cytochrome P450, family 3, subfamily A, polypeptide 65)
- dtnba (dystrobrevin, beta a)
- dusp6 (dual specificity phosphatase 6)
- ehd1b (EH domain containing 1b)
- eng (endoglin)
- ephb4b (eph receptor B4b)
- erbb2 (erb-b2 receptor tyrosine kinase 2)
- erbb3a (erb-b2 receptor tyrosine kinase 3a)
- erbb3b (erb-b2 receptor tyrosine kinase 3b)
- fabp1b.1 (fatty acid binding protein 1b, tandem duplicate 1)
- fbn3 (fibrillin 3)
- fermt2 (FERM domain containing kindlin 2)
- fgfr2 (fibroblast growth factor receptor 2)
- frem1b (Fras1 related extracellular matrix 1b)
- frem3 (Fras1 related extracellular matrix 3)
- fzd2 (frizzled class receptor 2)
- gamt (guanidinoacetate N-methyltransferase)
- gata5 (GATA binding protein 5)
- heg1 (heart development protein with EGF like domains 1)
- hmcn2 (hemicentin 2)
- hspg2 (heparan sulfate proteoglycan 2)
- igf2b (insulin like growth factor 2b)
- il6st (interleukin 6 cytokine family signal transduce)
- inppl1a (inositol polyphosphate phosphatase like 1a)
- itga8 (integrin subunit alpha 8)
- itgb1a (integrin subunit beta 1a)
- jam3b (junctional adhesion molecule 3b)
- jupa (junction plakoglobin a)
- kdr (kinase insert domain receptor (a type III receptor tyrosine kinase))
- kdrl (kinase insert domain receptor like)
- krt8 (keratin 8)
- lamb1a (laminin subunit beta 1a)
- ldb3a (LIM domain binding 3a)
- lrp5 (low density lipoprotein receptor-related protein 5)
- ltbp3 (latent transforming growth factor beta binding protein 3)
- lum (lumican)
- macf1a (microtubule actin crosslinking factor 1a)
- mef2ca (myocyte enhancer factor 2ca)
- meis1b (Meis homeobox 1 b)
- mical2a (microtubule associated monooxygenase, calponin and LIM domain containing 2a)
- mmp14b (matrix metallopeptidase 14b (membrane-inserted))
- mmp15b (matrix metallopeptidase 15b)
- mmp2 (matrix metallopeptidase 2)
- myh10 (myosin, heavy chain 10, non-muscle)
- myh9a (myosin, heavy chain 9a, non-muscle)
- myo18aa (myosin XVIIIAa)
- myo18ab (myosin XVIIIA b)
- myo1cb (myosin Ic, paralog b)
- myo5b (myosin VB)
- net1 (neuroepithelial cell transforming 1)
- notch1b (notch receptor 1b)
- notch3 (notch receptor 3)
- pdgfra (platelet-derived growth factor receptor, alpha polypeptide)
- piezo1 (piezo type mechanosensitive ion channel component 1 (Er blood group))
- plod1a (procollagen-lysine, 2-oxoglutarate 5-dioxygenase 1a)
- plxnb2a.1 (plexin b2a, tandem duplicate 1)
- ppp2r3a (protein phosphatase 2, regulatory subunit B'', alpha)
- quob (quattro b)
- rab11a (RAB11a, member RAS oncogene family)
- rock2a (rho-associated, coiled-coil containing protein kinase 2a)
- rpl5a (ribosomal protein L5a)
- sdc2 (syndecan 2)
- sfrp2 (secreted frizzled-related protein 2)
- slit3 (slit homolog 3 (Drosophila))
- smyhc1 (slow myosin heavy chain 1)
- sox9a (SRY-box transcription factor 9a)
- tbx20 (T-box transcription factor 20)
- tbx2b (T-box transcription factor 2b)
- tgfb3 (transforming growth factor, beta 3)
- tp53bp2a (tumor protein p53 binding protein, 2a)
- trpv4 (transient receptor potential cation channel, subfamily V, member 4)
- vclb (vinculin b)
- vdac2 (voltage-dependent anion channel 2)
- vgll4b (vestigial-like family member 4b)
- wnt5b (wingless-type MMTV integration site family, member 5b)
- wwtr1 (WW domain containing transcription regulator 1)
- yap1 (Yes1 associated transcriptional regulator)
